Phenotype: medial longitudinal fasciculus
Organism: Danio rerio
Source: ZFIN single-gene phenotypes, by affected structure or process
Aspect: zebrafish anatomy
The medial longitudinal fasciculus (MLF) is a pair of crossed fiber tracts (group of axons), that begin with in the nucleus of the MLF and run ventral to the rhombencephalic ventricle, towards the caudal end of the medulla oblongata.  The dorsal portion of the MLF including the Mauthner axon continues into the spinal chord while the ventral portion of the MLF associates with other fiber systems in the funiculus ventralis prior to reaching the spinal chord.  Throughout the most of its rhombencephalic extent the MLF is intersected by the ventral rhombencephalic commissure.
Identifier: ZFA:0000543
Parent terms: is a brainstem and spinal white matter

Genes whose perturbation gives this phenotype (20):
- lama1 (laminin subunit alpha 1): (axon branched) lama1<uw1/uw1>; zy8Tg ZDB-PUB-080306-12; (morphology) lama1<uw1/uw1>; zy8Tg ZDB-PUB-080306-12
- mapk8ip3 (mitogen-activated protein kinase 8 interacting protein 3): (axon decreased length) mapk8ip3<nl7/nl7>; w37Tg ZDB-PUB-130402-5
- lot: (decreased thickness) lot<m236/m236> (AB) ZDB-PUB-970210-18; (fasciculation) lot<m236/m236> (AB) ZDB-PUB-970210-18
- cdh11 (cadherin 11, type 2, OB-cadherin (osteoblast)): (decreased size) WT + MO2-cdh11 ZDB-PUB-090716-3
- neo1a (neogenin 1a): (decreased thickness) WT + MO2-neo1a ZDB-PUB-040415-3
- l1camb (L1 cell adhesion molecule, paralog b): (defasciculated) AB + MO4-l1camb ZDB-PUB-190308-14; (defasciculated) WT + MO1-l1camb ZDB-PUB-080513-1; (defasciculated) AB + MO3-l1camb ZDB-PUB-190308-14
- npc2.1 (NPC intracellular cholesterol transporter 2, tandem duplicate 1): (degeneration) npc2.1<waw302/waw302> (TL) ZDB-PUB-210515-9
- cenpw (centromere protein W): (neuron decreased amount) knu3Tg + MO2-cenpw ZDB-PUB-110816-18
- foxh1 (forkhead box H1): (axon disorganized) foxh1<m768/m768> (AB) ZDB-PUB-970210-14; (fused with medial longitudinal fasciculus) foxh1<m768/m768> (AB) ZDB-PUB-970210-14; (fused with medial longitudinal fasciculus) foxh1<ty68b/ty68b> ZDB-PUB-970210-11
- abhd12 (abhydrolase domain containing 12, lysophospholipase): (decreased amount) WT + MO3-abhd12 ZDB-PUB-161129-6
- slc2a1a (solute carrier family 2 member 1a): (axonal fasciculation decreased process quality) WT + MO1-slc2a1a ZDB-PUB-060323-23
- unm_m569: (decreased thickness) unm_m569<m569/m569> (AB) ZDB-PUB-970210-18; (fasciculation) unm_m569<m569/m569> (AB) ZDB-PUB-970210-18
- l1cama (L1 cell adhesion molecule, paralog a): (defasciculated) WT + MO1-l1cama ZDB-PUB-080513-1
- uhi: (fasciculation) uhi<m172/m172> (AB) ZDB-PUB-970210-18; (decreased thickness) uhi<m172/m172> (AB) ZDB-PUB-970210-18
- mdga2a (MAM domain containing glycosylphosphatidylinositol anchor 2a): (decreased amount) WT + MO1-mdga2a ZDB-PUB-150113-19
- end: (decreased thickness) end<m591/m591> (AB) ZDB-PUB-970210-18; (fasciculation) end<m591/m591> (AB) ZDB-PUB-970210-18
- mib1 (MIB E3 ubiquitin protein ligase 1): (increased width) mib1<ta52b/ta52b> ZDB-PUB-970210-17
- cnr1 (cannabinoid receptor 1): (structure) WT + MO1-cnr1 ZDB-PUB-080408-12; (structure) WT + MO2-cnr1 ZDB-PUB-080408-12
- sat: (decreased thickness) sat<m465/m465> (AB) ZDB-PUB-970210-18; (fasciculation) sat<m465/m465> (AB) ZDB-PUB-970210-18
- cntn2 (contactin 2): (morphology) zy8Tg + MO1-cntn2 ZDB-PUB-080306-12; (axonal fasciculation decreased occurrence) zy8Tg + MO1-cntn2 ZDB-PUB-180520-6; (axonal fasciculation decreased occurrence) cntn2<zou20/zou20> ZDB-PUB-180520-6
